# PMC5292683-srep42053-s4.xls-Down-regulated Network-Node1

Organism: Homo sapiens
Source: Enrichr library Rummagene signatures
Set type: gene sets mined from supplementary tables of open-access papers
Resource: https://rummagene.com/

Labelled down (136):
- PAFAH1B1 (platelet activating factor acetylhydrolase 1b regulatory subunit 1)
- PTPRF (protein tyrosine phosphatase receptor type F)
- RELA (RELA proto-oncogene, NF-kB subunit)
- PDIA3 (protein disulfide isomerase family A member 3)
- HADHB (hydroxyacyl-CoA dehydrogenase trifunctional multienzyme complex subunit beta)
- NDUFB10 (NADH:ubiquinone oxidoreductase subunit B10)
- RPLP0P6 (ribosomal protein lateral stalk subunit P0 pseudogene 6)
- PPA2 (inorganic pyrophosphatase 2)
- HNRNPD (heterogeneous nuclear ribonucleoprotein D)
- MRPL24 (mitochondrial ribosomal protein L24)
- CDC42 (cell division cycle 42)
- ATP5MGL (ATP synthase membrane subunit g like)
- GPX1 (glutathione peroxidase 1)
- SSH3 (slingshot protein phosphatase 3)
- SERPINA1 (serpin family A member 1)
- CAMK2D (calcium/calmodulin dependent protein kinase II delta)
- LDHA (lactate dehydrogenase A)
- OAT (ornithine aminotransferase)
- COPA (coat protein complex I subunit alpha)
- EIF3J (eukaryotic translation initiation factor 3 subunit J)
- XRCC5 (X-ray repair cross complementing 5)
- RPS20 (ribosomal protein S20)
- PRDX6 (peroxiredoxin 6)
- ALDH4A1 (aldehyde dehydrogenase 4 family member A1)
- DLST (dihydrolipoamide S-succinyltransferase)
- SOD1 (superoxide dismutase 1)
- HBD (hemoglobin subunit delta)
- ALDH9A1 (aldehyde dehydrogenase 9 family member A1)
- HSP90B1 (heat shock protein 90 beta family member 1)
- C7 (complement C7)
- PARP1 (poly(ADP-ribose) polymerase 1)
- ACAT1 (acetyl-CoA acetyltransferase 1)
- PSMD3 (proteasome 26S subunit, non-ATPase 3)
- EPRS1 (glutamyl-prolyl-tRNA synthetase 1)
- ALDH3A2 (aldehyde dehydrogenase 3 family member A2)
- FH (fumarate hydratase)
- AKR1B15 (aldo-keto reductase family 1 member B15)
- HNRNPA3 (heterogeneous nuclear ribonucleoprotein A3)
- HP (haptoglobin)
- RPLP0 (ribosomal protein lateral stalk subunit P0)
- ALDH1A3 (aldehyde dehydrogenase 1 family member A3)
- SERPINC1 (serpin family C member 1)
- DDOST (dolichyl-diphosphooligosaccharide--protein glycosyltransferase non-catalytic subunit)
- RACK1 (receptor for activated C kinase 1)
- RPL7 (ribosomal protein L7)
- ATP5F1A (ATP synthase F1 subunit alpha)
- HADH (hydroxyacyl-CoA dehydrogenase)
- GFPT1 (glutamine--fructose-6-phosphate transaminase 1)
- UQCRB (ubiquinol-cytochrome c reductase binding protein)
- AGT (angiotensinogen)
- HNRNPCL4 (heterogeneous nuclear ribonucleoprotein C like 4)
- PSMD6 (proteasome 26S subunit, non-ATPase 6)
- ACTR2 (actin related protein 2)
- F2 (coagulation factor II, thrombin)
- PCNA (proliferating cell nuclear antigen)
- A2M (alpha-2-macroglobulin)
- TXNDC12 (thioredoxin domain containing 12)
- HNRNPCL2 (heterogeneous nuclear ribonucleoprotein C like 2)
- HK1 (hexokinase 1)
- ATP5PD (ATP synthase peripheral stalk subunit d)
- MDH1 (malate dehydrogenase 1)
- ALB (albumin)
- HNRNPCL1 (heterogeneous nuclear ribonucleoprotein C like 1)
- CLINT1 (clathrin interactor 1)
- CA2 (carbonic anhydrase 2)
- HSP90B2P (heat shock protein 90 beta family member 2, pseudogene)
- GSTK1 (glutathione S-transferase kappa 1)
- PSMA2 (proteasome 20S subunit alpha 2)
- ACADVL (acyl-CoA dehydrogenase very long chain)
- APOA2 (apolipoprotein A2)
- SSR1 (signal sequence receptor subunit 1)
- SEC61B (SEC61 translocon subunit beta)
- RPS27A (ribosomal protein S27a)
- HBB (hemoglobin subunit beta)
- GSTA5 (glutathione S-transferase alpha 5)
- HNRNPC (heterogeneous nuclear ribonucleoprotein C)
- EIF4A2 (eukaryotic translation initiation factor 4A2)
- SRP68 (signal recognition particle 68)
- ECHS1 (enoyl-CoA hydratase, short chain 1)
- NDUFS4 (NADH:ubiquinone oxidoreductase subunit S4)
- ATP1B1 (ATPase Na+/K+ transporting subunit beta 1)
- TF (transferrin)
- GBF1 (golgi brefeldin A resistant guanine nucleotide exchange factor 1)
- NDUFV1 (NADH:ubiquinone oxidoreductase core subunit V1)
- RPS15A (ribosomal protein S15a)
- MYO1C (myosin IC)
- RPS12 (ribosomal protein S12)
- SUCLA2 (succinate-CoA ligase ADP-forming subunit beta)
- NDUFA6 (NADH:ubiquinone oxidoreductase subunit A6)
- RPN2 (ribophorin II)
- HK2 (hexokinase 2)
- GOT2 (glutamic-oxaloacetic transaminase 2)
- PLG (plasminogen)
- HNRNPH1 (heterogeneous nuclear ribonucleoprotein H1)
- NDUFA13 (NADH:ubiquinone oxidoreductase subunit A13)
- SKP1 (S-phase kinase associated protein 1)
- SND1 (staphylococcal nuclease and tudor domain containing 1)
- RPLP2 (ribosomal protein lateral stalk subunit P2)
- HADHA (hydroxyacyl-CoA dehydrogenase trifunctional multienzyme complex subunit alpha)
- APOA4 (apolipoprotein A4)
- RPL28 (ribosomal protein L28)
- HNRNPA2B1 (heterogeneous nuclear ribonucleoprotein A2/B1)
- PSMC6 (proteasome 26S subunit, ATPase 6)
- GSTA1 (glutathione S-transferase alpha 1)
- RPS4X (ribosomal protein S4 X-linked)
- RPSA2 (ribosomal protein SA 2)
- CFL1 (cofilin 1)
- C6 (complement C6)
- COPG1 (coat protein complex I subunit gamma 1)
- ATP5MG (ATP synthase membrane subunit g)
- GSTA3 (glutathione S-transferase alpha 3)
- GANAB (glucosidase II alpha subunit)
- HNRNPK (heterogeneous nuclear ribonucleoprotein K)
- RPSA (ribosomal protein SA)
- APCS (amyloid P component, serum)
- XRCC6 (X-ray repair cross complementing 6)
- RPS28 (ribosomal protein S28)
- HPR (haptoglobin-related protein)
- S100A10 (S100 calcium binding protein A10)
- EIF4A1 (eukaryotic translation initiation factor 4A1)
- AKR1B10 (aldo-keto reductase family 1 member B10)
- MATR3 (matrin 3)
- NDUFA8 (NADH:ubiquinone oxidoreductase subunit A8)
- HSPA5 (heat shock protein family A (Hsp70) member 5)
- CYP2S1 (cytochrome P450 family 2 subfamily S member 1)
- SRPRB (SRP receptor subunit beta)
- GSTA2 (glutathione S-transferase alpha 2)
- TUFM (Tu translation elongation factor, mitochondrial)
- AP1G1 (adaptor related protein complex 1 subunit gamma 1)
- RPN1 (ribophorin I)
- RAP1A (RAP1A, member of RAS oncogene family)
- CFH (complement factor H)
- AKR1B1 (aldo-keto reductase family 1 member B)
- FN1 (fibronectin 1)
- SPCS2 (signal peptidase complex subunit 2)
- NDUFB11 (NADH:ubiquinone oxidoreductase subunit B11)

Study: PMC5292683
